transcription preinitiation complex assembly
Homo sapiens, Harmonizome dataset GO Biological Process Annotations 2025

Link: http://amigo.geneontology.org/amigo/term/GO:0070897
Set type: biological process
Association: gene-biological process associations from curated gene annotations
Measurement: association by literature curation

Genes (64):
BDP1, DR1, ESR1, GTF2A1, GTF2A2, GTF2B, MBD4, MED10, MED11, MED14, MED15, MED16, MED17, MED18, MED19, MED20, MED21, MED22, MED23, MED24, MED25, MED26, MED27, MED28, MED29,
MED30, MED31, MED4, MED6, MED7, MED8, MED9, POLR1E, TAF1, TAF10, TAF11, TAF11L10, TAF11L11, TAF11L12, TAF11L13, TAF11L14, TAF11L2, TAF11L3, TAF11L4, TAF11L6, TAF11L7, TAF11L8, TAF11L9, TAF12, TAF13,
TAF1B, TAF1L, TAF2, TAF3, TAF4, TAF4B, TAF5, TAF6, TAF6L, TAF7, TAF7L, TAF8, TAF9, TBP
